# ACUGGAG

Organism: Mus musculus
Source: miEAA, miRBase Seed family mature

microRNAs (1):
mmu-miR-3081-5p
